Organism: Arabidopsis thaliana
Source: Gene Ontology annotations
Aspect: biological process
Evidence codes: IMP mutant phenotype

Genes annotated directly (1):
- AT1G28280 (VQ motif-containing protein): involved in, IMP PMID:24750137

GO term: negative regulation of cellular defense response
Any process that stops, prevents, or reduces the rate of the cellular defense response.
Identifier: GO:0051245
Synonyms: down regulation of cellular defense response; down-regulation of cellular defense response; downregulation of cellular defense response; negative regulation of cellular defence response
Parent terms: is a regulation of cellular defense response; is a negative regulation of defense response
Regulates: negatively regulates cellular defense response
